Lymphatic endothelial cell, Intestine
Mus musculus, CellMarker 2.0

Cell Ontology: CL:0002138
Papers: Colon stroma mediates an inflammation-driven fibroblastic response controlling matrix remodeling and healing. PLoS biology 2022 (PMID 35085231)
Tissue: Intestine
Condition: normal

Marker genes (2):
- Prox1 (prospero homeobox 1): experiment (PMID 35085231)
- Lyve1 (lymphatic vessel endothelial hyaluronan receptor 1): experiment (PMID 35085231)
